# TG(24:0/20:1(11Z)/20:5(5Z,8Z,11Z,14Z,17Z))

Organism: Homo sapiens
Source: Harmonizome dataset HMDB Metabolites of Enzymes
Set type: metabolite
Association: protein-metabolite associations by manual literature curation
Measurement: association by literature curation

Genes (34):
- LIPG (lipase G, endothelial type)
- CD36 (CD36 molecule (CD36 blood group))
- LIPC (lipase C, hepatic type)
- MTTP (microsomal triglyceride transfer protein)
- APOB (apolipoprotein B)
- MOGAT3 (monoacylglycerol O-acyltransferase 3)
- APOA4 (apolipoprotein A4)
- LIPA (lipase A, lysosomal acid type)
- PNLIP (pancreatic lipase)
- DGAT2 (diacylglycerol O-acyltransferase 2)
- LIPF (lipase F, gastric type)
- CETP (cholesteryl ester transfer protein)
- LIPE (lipase E, hormone sensitive type)
- SLC27A1 (solute carrier family 27 member 1)
- PNLIPRP1 (pancreatic lipase related protein 1)
- CES1 (carboxylesterase 1)
- CPT1B (carnitine palmitoyltransferase 1B)
- APOC3 (apolipoprotein C3)
- CPT2 (carnitine palmitoyltransferase 2)
- CEL (carboxyl ester lipase)
- APOE (apolipoprotein E)
- APOA1 (apolipoprotein A1)
- LPL (lipoprotein lipase)
- PNPLA3 (patatin like domain 3, 1-acylglycerol-3-phosphate O-acyltransferase)
- PLB1 (phospholipase B1)
- MOGAT2 (monoacylglycerol O-acyltransferase 2)
- PNLIPRP2 (pancreatic lipase related protein 2 (gene/pseudogene))
- P4HB (prolyl 4-hydroxylase subunit beta)
- MGLL (monoglyceride lipase)
- APOA5 (apolipoprotein A5)
- CPT1A (carnitine palmitoyltransferase 1A)
- DGAT1 (diacylglycerol O-acyltransferase 1)
- PNPLA4 (patatin like domain 4, phospholipase and triacylglycerol lipase)
- MOGAT1 (monoacylglycerol O-acyltransferase 1)

Link: http://www.hmdb.ca/metabolites/HMDB47289
